Organism: Homo sapiens
Source: Comparative Toxicogenomics Database

Marker or mechanism genes (10):
- CTLA4 (cytotoxic T-lymphocyte associated protein 4): PMID 20596022
- CXCL10 (C-X-C motif chemokine ligand 10): PMID 22358057
- CXCL9 (C-X-C motif chemokine ligand 9): PMID 22358057
- CXCR3 (C-X-C motif chemokine receptor 3): PMID 22358057
- IKZF4 (IKAROS family zinc finger 4): PMID 20596022
- IL2RA (interleukin 2 receptor subunit alpha): PMID 20596022
- PRDX5 (peroxiredoxin 5): PMID 20596022
- RAET1L (retinoic acid early transcript 1L): PMID 20596022
- STX17 (syntaxin 17): PMID 20596022
- ULBP3 (UL16 binding protein 3): PMID 20596022

Disease: Alopecia Areata
Identifier: MESH:D000506
